Organism: Homo sapiens
Source: Human Reference Atlas ASCT+B tables
Organ: small intestine
References: DOI: 10.1016/j.celrep.2021.108819

Gene markers (2):
LYZ, DEFA5

Cell type: Paneth cell, small intestine
Located in: Epithelium
